Organism: Escherichia coli K-12
Source: Gene Ontology annotations
Aspect: biological process
Evidence codes: IDA direct assay; IEA electronic annotation; IMP mutant phenotype

Genes annotated directly (2):
- mgtA (Mg(2(+)) importing P-type ATPase): involved in, IEA
- corA (Ni(2(+))/Co(2(+))/Mg(2(+)) transporter): acts upstream of or within, IDA PMID:16835234; IMP PMID:780341 | involved in, IEA

Further genes annotated to more specific terms (1):
- zntB (Zn(2(+)):H(+) symporter)

GO term: magnesium ion transport
The directed movement of magnesium (Mg) ions into, out of or within a cell, or between cells, by means of some agent such as a transporter or pore.
Identifier: GO:0015693
Parent terms: is a metal ion transport
Child terms with annotated genes: magnesium ion transmembrane transport (3)
